Organism: Gallus gallus
Source: Gene Ontology annotations
Aspect: molecular function
Evidence codes: IBA biological aspect of ancestor; IEA electronic annotation

Genes annotated directly (1):
- LOC428322 (excitatory amino acid transporter 5-like): enables, IBA

Genes annotated directly: enables, IBA; IEA (4):
- SLC1A2 (solute carrier family 1 member 2)
- SLC1A7 (solute carrier family 1 member 7)
- SLC1A1 (solute carrier family 1 member 1)
- SLC1A3 (solute carrier family 1 member 3)

GO term: glutamate:sodium symporter activity
Enables the transfer of a solute or solutes from one side of a membrane to the other according to the reaction: glutamate(out) + Na+(out) = glutamate(in) + Na+(in).
Identifier: GO:0015501
Synonyms: sodium/excitatory glutamate symporter activity
Parent terms: is a amino acid:sodium symporter activity; is a sodium:dicarboxylate symporter activity
Child terms with annotated genes: high-affinity L-glutamate transmembrane transporter activity (3)
